TG(22:4(7Z,10Z,13Z,16Z)/14:1(9Z)/22:5(7Z,10Z,13Z,16Z,19Z))
Homo sapiens, Harmonizome dataset HMDB Metabolites of Enzymes

Link: http://www.hmdb.ca/metabolites/HMDB54709
Set type: metabolite
Association: protein-metabolite associations by manual literature curation
Measurement: association by literature curation

Genes (34):
CES1, MGLL, PNLIP, P4HB, SLC27A1, LPL, APOA4, APOB, LIPE, CPT2, APOC3, PNPLA4, APOA1, MOGAT1, LIPC, PNLIPRP1, APOA5, MOGAT3, PNLIPRP2, APOE, CEL, LIPA, DGAT2, CPT1A, MOGAT2,
PLB1, LIPF, MTTP, PNPLA3, CD36, CPT1B, LIPG, DGAT1, CETP
